Organism: Saccharomyces cerevisiae S288C
Source: Saccharomyces Genome Database phenotype annotations

Genes whose perturbation gives this phenotype (1):
- GSH1 (glutamate--cysteine ligase): null, classical genetics, significant increase in cell death in the null mutant relative to wt cells treated with aluminium tr PMID:32730711

Phenotype: cell death: increased (aluminium trichloride)
Parent terms: is a cell death: increased
